# MBD4

Organism: Homo sapiens
Source: Harmonizome dataset MSigDB Cancer Gene Co-expression Modules
Set type: co-expressed gene
Association: gene-gene associations by co-expression of genes across collections of microarray samples
Measurement: gene expression by microarray or RNA-seq

methyl-CpG binding domain protein 4. The protein encoded by this gene is a member of a family of nuclear proteins related by the presence of a methyl-CpG binding domain (MBD). These proteins are capable of binding specifically to methylated DNA, and some members can also repress transcription from methylated gene promoters. This protein contains an MBD domain at the N-terminus that functions both in binding to methylated DNA and in protein interactions and a C-terminal mismatch-specific glycosylase domain that is involved in DNA repair. Alternatively spliced transcript variants encoding multiple isoforms have been observed for this gene. [provided by RefSeq, Jan 2013] (NCBI Entrez Gene Database, 8930)

Genes (110):
- ADAR (adenosine deaminase RNA specific)
- AP2M1 (adaptor related protein complex 2 subunit mu 1)
- ARMH3 (armadillo like helical domain containing 3)
- ATP5F1C (ATP synthase F1 subunit gamma)
- ATP5MF (ATP synthase membrane subunit f)
- ATP6AP2 (ATPase H+ transporting accessory protein 2)
- BAG5 (BAG cochaperone 5)
- BUD31 (BUD31 spliceosome associated protein)
- CANX (calnexin)
- CD47 (CD47 molecule)
- CDV3 (CDV3 homolog)
- CFDP1 (chromatin remodeling protein CFDP1)
- CNBP (CCHC-type zinc finger nucleic acid binding protein)
- CNIH1 (cornichon family member 1)
- COPB1 (coat protein complex I subunit beta 1)
- COPS5 (COP9 signalosome subunit 5)
- COX4I1 (cytochrome c oxidase subunit 4I1)
- COX5A (cytochrome c oxidase subunit 5A)
- COX7A2L (cytochrome c oxidase subunit 7A2 like)
- CTBP1 (C-terminal binding protein 1)
- CTCF (CCCTC-binding factor)
- DDX5 (DEAD-box helicase 5)
- DNPEP (aspartyl aminopeptidase)
- DYNC1I2 (dynein cytoplasmic 1 intermediate chain 2)
- EBAG9 (estrogen receptor binding site associated antigen 9)
- EIF4E2 (eukaryotic translation initiation factor 4E family member 2)
- ENSA (endosulfine alpha)
- FAM120A (family with sequence similarity 120 member A)
- FAM20B (FAM20B glycosaminoglycan xylosylkinase)
- FAU (FAU ubiquitin like and ribosomal protein S30 fusion)
- GABARAPL2 (GABA type A receptor associated protein like 2)
- GMFB (glia maturation factor beta)
- HADHB (hydroxyacyl-CoA dehydrogenase trifunctional multienzyme complex subunit beta)
- HARS2 (histidyl-tRNA synthetase 2, mitochondrial)
- HSBP1 (heat shock factor binding protein 1)
- ING3 (inhibitor of growth family member 3)
- INTS8 (integrator complex subunit 8)
- IST1 (IST1 factor associated with ESCRT-III)
- JUND (JunD proto-oncogene, AP-1 transcription factor subunit)
- KARS1 (lysyl-tRNA synthetase 1)
- LAMP2 (lysosome associated membrane protein 2)
- MBD4 (methyl-CpG binding domain 4, DNA glycosylase)
- MDH1 (malate dehydrogenase 1)
- MTDH (metadherin)
- MYL12A (myosin light chain 12A)
- MYL12B (myosin light chain 12B)
- NACA (nascent polypeptide associated complex subunit alpha)
- NDUFA1 (NADH:ubiquinone oxidoreductase subunit A1)
- NDUFA2 (NADH:ubiquinone oxidoreductase subunit A2)
- NDUFS1 (NADH:ubiquinone oxidoreductase core subunit S1)
- NEDD8 (NEDD8 ubiquitin like modifier)
- NSA2 (NSA2 ribosome biogenesis factor)
- PAPOLA (poly(A) polymerase alpha)
- PDCD6 (programmed cell death 6)
- PFDN5 (prefoldin subunit 5)
- PPP1CA (protein phosphatase 1 catalytic subunit alpha)
- PPP1R7 (protein phosphatase 1 regulatory subunit 7)
- PPP6C (protein phosphatase 6 catalytic subunit)
- PRKAR1A (protein kinase cAMP-dependent type I regulatory subunit alpha)
- PSMA3 (proteasome 20S subunit alpha 3)
- PSMA4 (proteasome 20S subunit alpha 4)
- PSMB4 (proteasome 20S subunit beta 4)
- PSMC1 (proteasome 26S subunit, ATPase 1)
- PSMC2 (proteasome 26S subunit, ATPase 2)
- PSMC6 (proteasome 26S subunit, ATPase 6)
- PSMD7 (proteasome 26S subunit, non-ATPase 7)
- PTMA (prothymosin alpha)
- RAB5A (RAB5A, member RAS oncogene family)
- RAD21 (RAD21 cohesin complex component)
- RAD23B (RAD23 nucleotide excision repair protein B)
- RALBP1 (ralA binding protein 1)
- RNF115 (ring finger protein 115)
- RNF6 (ring finger protein 6)
- RPL22 (ribosomal protein L22)
- RPL34 (ribosomal protein L34)
- RPL35A (ribosomal protein L35a)
- RPS23 (ribosomal protein S23)
- RPS29 (ribosomal protein S29)
- RPS8 (ribosomal protein S8)
- RSRC2 (arginine and serine rich coiled-coil 2)
- SAP18 (Sin3A associated protein 18)
- SCAF11 (SR-related CTD associated factor 11)
- SEC13 (SEC13 homolog, nuclear pore and COPII component)
- SEM1 (SEM1 26S proteasome subunit)
- SETD3 (SET domain containing 3, actin N3(tau)-histidine methyltransferase)
- SKP1 (S-phase kinase associated protein 1)
- SLC35A1 (solute carrier family 35 member A1)
- SMG7 (SMG7 nonsense mediated mRNA decay factor)
- SNX2 (sorting nexin 2)
- SPTLC1 (serine palmitoyltransferase long chain base subunit 1)
- SRP19 (signal recognition particle 19)
- SRP9 (signal recognition particle 9)
- STX16 (syntaxin 16)
- SUMO1 (small ubiquitin like modifier 1)
- SYPL1 (synaptophysin like 1)
- TBCA (tubulin folding cofactor A)
- TMED2 (transmembrane p24 trafficking protein 2)
- TUG1 (taurine up-regulated 1)
- UBA52 (ubiquitin A-52 residue ribosomal protein fusion product 1)
- UBE4A (ubiquitination factor E4A)
- UBR5 (ubiquitin protein ligase E3 component n-recognin 5)
- UGP2 (UDP-glucose pyrophosphorylase 2)
- UQCRB (ubiquinol-cytochrome c reductase binding protein)
- URI1 (URI1 prefoldin like chaperone)
- URM1 (ubiquitin related modifier 1)
- UTP18 (UTP18 small subunit processome component)
- UXT (ubiquitously expressed prefoldin like chaperone)
- WASHC4 (WASH complex subunit 4)
- YWHAB (tyrosine 3-monooxygenase/tryptophan 5-monooxygenase activation protein beta)
- YY1 (YY1 transcription factor)

Link: http://www.broadinstitute.org/gsea/msigdb/cards/MORF_MBD4
